Organism: Homo sapiens
Source: BloodGen3 blood transcription modules
Method: co-expression across 16 blood transcriptome conditions

Genes (15):
CCDC86, ELOVL4, FBXO4, INPP4B, LCMT2, MBIP, NFATC3, PDCD2L, RRP1B, RRS1, SLC25A15, TPD52, TRIM32, ZNF823, ZSCAN2

Module: M14.77 Gene transcription
Module aggregate: A1
